Organism: Danio rerio
Source: FishEnrichr library GO Biological Process 2018
Set type: genes annotated to a Gene Ontology biological process

Genes (9):
- ptges3b (prostaglandin E synthase 3b (cytosolic))
- tert (telomerase reverse transcriptase)
- smg7 (SMG7 nonsense mediated mRNA decay factor)
- ptges3a (prostaglandin E synthase 3a (cytosolic))
- rpa1 (replication protein A1)
- smg5 (SMG5 nonsense mediated mRNA decay factor)
- ogg1 (8-oxoguanine DNA glycosylase)
- smg6 (SMG6 nonsense mediated mRNA decay factor)
- rad50 (RAD50 homolog, double strand break repair protein)

Gene list: telomere maintenance via telomerase (GO:0007004)
